ZIC3 (Homo sapiens): relations recorded in MSigDB transcription factor motif sets

ZIC3 controls expression of ACOT9; ADAMTS1; ANGPTL2; ANKRD13B; ANP32A; ARHGAP33; ARL5B; ASB15; ATP2B4; ATXN7L2; BCL11A; BCL2L1; BCL2L2; BCL3; BECN1; CA10; CA14; CA9; CALCB; CASZ1; CCDC71L; CD160; CDK5R2; CDK6; CETN3.
ZIC3 controls expression of CHST3; CLTC; CNTFR; COL7A1; CPNE1; CRB2; CRNN; CRYAB; CSRP3; CTDSP1; CTNND1; CTSK; CUEDC1; CXXC5; CYB561D1; CYP26A1; CYP26B1; CYYR1; DCAKD; DHRS3; DHX30; DLGAP4; DLL4; DMTN; DOCK6.
ZIC3 controls expression of DOK1; DYNLL1; EFEMP2; EFNA4; EPHB1; ERBB3; ESRRG; ETV6; EXTL3; FAM110D; FAM91A1; FANCD2; FAXDC2; FBRS; FBXL20; FES; FGF10; FMNL1; FOLR1; FOXA2; FOXP1; FSTL1; FSTL3; GABRA1; GABRA3.
ZIC3 controls expression of GDPD2; GEMIN4; GHR; GJB1; GLI1; GNAO1; GNAS; GPHB5; GPR173; GPR85; GPRC5C; GRIK3; GRIN2D; HAS2; HEBP2; HEXIM2; HOOK2; HOXA10; HOXA11; HOXA7; HOXB8; HOXB9; HOXC5; HOXD12; HOXD13.
ZIC3 controls expression of HOXD3; HPCA; HS2ST1; HSPB2; HSPB7; IL10; IL11; IMPDH1; ITPR1; KAT5; KAZN; KCND2; KCNH2; KCNK3; KCNK4; KDM6A; KLHL10; KTN1; LAMC2; LHX6; LINC01312; LITAF; LMNA; LOXL3; LRP1.
ZIC3 controls expression of LRP8; LRRTM3; MAEA; MAF; MAP1A; MAP1B; MAP4K2; MAP7D1; MAPK10; MARCKSL1; MAST2; MCRS1; MEA1; MEGF8; METTL4; MRGPRF; MTUS1; MUSK; MYCN; MYOC; NDC80; NEGR1; NELL2; NFAM1; NFATC4.
ZIC3 controls expression of NFRKB; NFYB; NHLH1; NKX2-2; NKX2-8; NLGN2; NLGN3; NMT1; NRG1; NRXN1; NT5C3B; NTN1; NTN3; NUCKS1; OGT; OSBPL2; P2RX1; PAGR1; PAQR6; PAX6; PCBP4; PCDH10; PHF12; PHF6; PI4KB.
ZIC3 controls expression of PIANP; PIGA; PIM1; PIP4K2A; POU2F1; PPP1R16B; PPP1R8; PPRC1; PRDM10; PRDM8; PRMT1; PRX; PTCH1; PTCH2; PTK7; PTPN14; PURA; PYGM; RAB11A; RAB1B; RAC1; RASAL2; RBM12; RBM39; RBMS1.
ZIC3 controls expression of RCOR2; REL; RHBDL3; RHO; RPS4X; SAFB; SCN3B; SEMA3B; SH3BP1; SIPA1; SIX4; SLIT3; SLITRK3; SP6; SPATA20; STAG2; STK35; STX16; SULF1; SYNCRIP; TAFAZZIN; TAL1; TEAD3; TGIF1; THRA.
ZIC3 controls expression of THRAP3; TIMP3; TIMP4; TLK2; TMEM255A; TNNC2; TNNI1; TRAF3IP2; TRERF1; TSKU; UBE2M; UCHL1; VAMP3; WNT10B; ZER1; ZFP91; ZMYND11; ZMYND8; ZNF362; ZNF384; ZNF462; ZNF503; ZNF521; ZNF532; ZSWIM8.
ZIC3 has its expression controlled by ALX1; FOXJ1; GATA1; GFI1; KAT2B; LEF1; MEIS1; ONECUT1; PAX2; PDX1; POU2F1; PTF1A; SREBF1; TCF3; TRAF4; YY1.